Set: escrt
Organism: Homo sapiens
Source: Harmonizome dataset GeneRIF Biological Term Annotations
Set type: biological term
Association: gene-biological term associations from literature-supported statements describing functions of genes
Measurement: association by literature curation

Genes (22):
- AP1G2 (adaptor related protein complex 1 subunit gamma 2)
- CEP55 (centrosomal protein 55)
- CHMP1A (charged multivesicular body protein 1A)
- CHMP2A (charged multivesicular body protein 2A)
- CHMP3 (charged multivesicular body protein 3)
- CLDN1 (claudin 1)
- EGFR (epidermal growth factor receptor)
- GPR143 (G protein-coupled receptor 143)
- HGS (hepatocyte growth factor-regulated tyrosine kinase substrate)
- IST1 (IST1 factor associated with ESCRT-III)
- LAPTM4B (lysosomal protein transmembrane 4 beta)
- NPC1 (NPC intracellular cholesterol transporter 1)
- PDCD6IP (programmed cell death 6 interacting protein)
- PTPN23 (protein tyrosine phosphatase non-receptor type 23)
- SORT1 (sortilin 1)
- SPAST (spastin)
- STAMBP (STAM binding protein)
- TSG101 (tumor susceptibility 101)
- USP8 (ubiquitin specific peptidase 8)
- VPS28 (VPS28 subunit of ESCRT-I)
- VPS4A (vacuolar protein sorting 4 homolog A)
- VPS4B (vacuolar protein sorting 4 homolog B)
